SHMT2
Homo sapiens, Harmonizome dataset Pathway Commons Protein-Protein Interactions

serine hydroxymethyltransferase 2 (mitochondrial). This gene encodes the mitochondrial form of a pyridoxal phosphate-dependent enzyme that catalyzes the reversible reaction of serine and tetrahydrofolate to glycine and 5,10-methylene tetrahydrofolate. The encoded product is primarily responsible for glycine synthesis. The activity of the encoded protein has been suggested to be the primary source of intracellular glycine. The gene which encodes the cytosolic form of this enzyme is located on chromosome 17. Alternative splicing results in multiple transcript variants. [provided by RefSeq, Oct 2009] (NCBI Entrez Gene Database, 6472)

Link: http://www.ncbi.nlm.nih.gov/gene/6472
Set type: interacting protein
Association: protein-protein associations from low-throughput or high-throughput protein-protein interaction data
Measurement: association by data aggregation

Genes (1181):
A1CF, AARS1, AARS2, AASDHPPT, AASS, ABAT, ABCB7, ABCF1, ABLIM1, ABLIM3, ABRAXAS1, ABRAXAS2, ACAA1, ACAD9, ACADVL, ACLY, ACO2, ACOT9, ACTB, ACTC1, ACTG1, ACTG2, ACTN1, ACTN4, ACTR2,
ACTR3, ADRB2, ADSL, AFG3L2, AGK, AHCY, AHNAK, AHSG, AIFM1, AIMP1, AIMP2, ALDH18A1, ALDH1B1, ALDH1L2, ALDH2, ALDH6A1, ALDH7A1, ALDH9A1, ALDOA, ALDOC, ALKBH5, ALYREF, AMBRA1, ANKFY1, ANKRD30B,
ANP32A, ANP32B, ANXA1, ANXA2, ANXA3, ANXA5, ANXA6, AP2A1, AP2B1, AP2M1, AP2S1, AP3D1, APEH, APEX1, API5, APMAP, APP, ARF1, ARF4, ARFIP1, ARHGAP1, ARHGEF2, ARPC1A, ARPC2, ARPC3,
ARPC4, ARPC5, ASCC3, ASNS, ASPH, ATAD1, ATAD3A, ATAD3B, ATF2, ATG2A, ATG7, ATIC, ATP1A1, ATP2A2, ATP2A3, ATP5F1A, ATP5F1B, ATP5F1C, ATP5MG, ATP5PB, ATP5PD, ATP5PO, ATP6V1C1, AUH, BABAM1,
BABAM2, BAG6, BASP1, BCAP31, BCLAF1, BPIFC, BRCC3, BSG, BUD23, BUD31, BYSL, BZW1, C19orf53, C1QBP, CAD, CALD1, CALM1, CALR, CALU, CAMK2D, CAMK2G, CAMSAP3, CAND1, CANX, CAP1,
CAPRIN1, CAPZB, CARS2, CAVIN1, CBLB, CBR1, CCAR1, CCDC88C, CCM2L, CCT2, CCT3, CCT4, CCT5, CCT7, CD44, CD59, CDC42, CDC5L, CDC73, CDK2, CDK5, CELF1, CELF2, CFAP410, CFL1,
CFL2, CHCHD1, CHERP, CHTF18, CIRBP, CKAP4, CKAP5, CLIC1, CLPB, CLPX, CLTC, CLTCL1, CNDP2, COL17A1, COLGALT1, COPA, COPB2, COPG1, COQ8A, CORO1B, CORO1C, COX4I1, CPSF1, CPSF2, CPSF3,
CPSF6, CPSF7, CPT1A, CPT2, CREB3, CRYBG1, CS, CSDE1, CSE1L, CSNK2B, CSTF1, CSTF2, CSTF3, CTNNB1, CTNND1, CTSD, CTTN, CUL1, CUL3, CUL5, CWF19L2, CYC1, CYCS, DAGLB, DAP3,
DAPK3, DARS1, DARS2, DAZAP1, DBN1, DBR1, DBT, DCAF1, DCAF11, DCAF17, DCAF5, DCPH1, DDA1, DDB1, DDB2, DDOST, DDX1, DDX17, DDX18, DDX21, DDX23, DDX28, DDX39A, DDX39B, DDX3X,
DDX3Y, DDX42, DDX46, DDX47, DDX5, DDX50, DDX54, DDX55, DDX56, DDX6, DECR2, DEGS1, DES, DHRS7B, DHX15, DHX16, DHX29, DHX30, DHX8, DHX9, DIS3, DLD, DLST, DNAJA2, DNAJA3,
DNM1L, DSP, DST, DTD1, DTYMK, DUS3L, DUT, DYNC1H1, DYNLL1, ECH1, ECHS1, ECI1, ECPAS, EEF1A1, EEF1A2, EEF1D, EEF1E1, EEF1G, EEF2, EFTUD2, EGFR, EHHADH, EIF1B, EIF3A, EIF3B,
EIF3C, EIF3D, EIF3E, EIF3F, EIF3G, EIF3H, EIF3I, EIF3K, EIF3L, EIF3M, EIF4A1, EIF4A3, EIF4B, EIF4G1, EIF4G3, EIF4H, EIF5A, EIF6, ELAVL1, EMG1, EML4, ENO1, EP300, EPB41L5, EPPK1,
EPRS1, ERAL1, ERH, ERLIN2, ERO1A, ERP29, ESD, ESYT1, ETF1, ETFA, EWSR1, EXOC8, EXOSC4, EXOSC5, EXOSC6, EXOSC7, EXOSC9, EZR, FAM120A, FARS2, FARSB, FASN, FASTKD1, FASTKD2, FBL,
FERMT2, FGFBP1, FH, FIP1L1, FIS1, FKBP1A, FKBP4, FKBP8, FLAD1, FLII, FLNA, FLNB, FMR1, FSCN1, FUBP1, FUBP3, FUS, FXR1, G3BP1, G3BP2, G6PD, GABARAPL2, GADD45GIP1, GANAB, GAPDH,
GARS1, GEMIN5, GLDC, GLS, GLUD1, GLUD2, GMFB, GMPS, GNAL, GNAS, GNB2, GOT1, GPI, GPT2, GRB2, GRPEL1, GRSF1, GRWD1, GSN, GSPT2, GSTM1, GSTM3, GSTO1, GSTP1, GTF2B,
GTF2I, GTF3C4, GTPBP10, GVINP1, H1-10, H1-2, H1-3, H1-4, H1-5, H2AC19, H2BC9, H3C2, H4C6, HADH, HADHA, HADHB, HARS2, HBA2, HDAC5, HDHD5, HDLBP, HEBP2, HK1, HLA-B, HMGB2,
HNRNPA0, HNRNPA1, HNRNPA2B1, HNRNPA3, HNRNPAB, HNRNPC, HNRNPD, HNRNPDL, HNRNPF, HNRNPH1, HNRNPH2, HNRNPH3, HNRNPK, HNRNPL, HNRNPLL, HNRNPM, HNRNPR, HNRNPU, HNRNPUL2, HPSE, HSD17B10, HSD17B4, HSP90AA1, HSP90AB1, HSP90B1,
HSPA1B, HSPA1L, HSPA5, HSPA8, HSPA9, HSPB1, HSPD1, HSPE1, HSPH1, HTATSF1, HTRA1, HUWE1, HYOU1, IARS1, IDE, IDH1, IDH2, IDH3A, IFI16, IGF2BP1, IGF2BP2, IGF2BP3, IK, IKBKE, ILF2,
ILF3, IMMT, IMPDH2, INPP4B, INTS3, IPO7, IQGAP1, ISCA1, ITGA2, ITGB1, ITGB4, ITPR3, IVNS1ABP, JMJD6, JUP, KARS1, KCNAB1, KCNAB2, KCTD12, KHDRBS1, KHSRP, KIFC1, KPNA2, KPNB1, KRT10,
KRT17, KRT18, KRT19, KRT7, KRT77, KRT8, KYNU, LAD1, LAP3, LARP1, LARP4, LARP4B, LARS1, LDHA, LDHB, LETM1, LIG3, LIMA1, LMNA, LMO7, LONP1, LRPPRC, LRRC47, LRRC59, LRRFIP2,
LSM1, LSM12, LSM14A, LSM2, LSM3, LSM6, LSM7, LTA4H, LUC7L2, LUZP1, LYZ, MALSU1, MAP1S, MAP4, MARCKS, MARK2, MARK3, MARS1, MATR3, MCAT, MCCC2, MCM2, MCM3, MCM4, MCM5,
MCM6, MCM7, MCU, MDH2, MDM2, ME2, MED1, MED14, MELK, METTL17, MGME1, MICU1, MIMS1, MMAB, MMS19, MMUT, MOGS, MOV10, MPG, MPO, MPRIP, MRE11, MRM1, MRM3, MRPL1,
MRPL10, MRPL11, MRPL12, MRPL13, MRPL14, MRPL15, MRPL16, MRPL17, MRPL18, MRPL19, MRPL2, MRPL20, MRPL21, MRPL22, MRPL24, MRPL27, MRPL28, MRPL3, MRPL32, MRPL37, MRPL39, MRPL4, MRPL40, MRPL41, MRPL43,
MRPL44, MRPL46, MRPL47, MRPL48, MRPL49, MRPL50, MRPL51, MRPL53, MRPL54, MRPL55, MRPL58, MRPL9, MRPS10, MRPS11, MRPS14, MRPS15, MRPS16, MRPS17, MRPS18A, MRPS18B, MRPS18C, MRPS2, MRPS21, MRPS22, MRPS23,
MRPS24, MRPS25, MRPS26, MRPS27, MRPS28, MRPS30, MRPS31, MRPS34, MRPS35, MRPS5, MRPS6, MRPS7, MRPS9, MRRF, MSH2, MTDH, MTG1, MTHFD1, MTHFD1L, MTIF2, MTPAP, MTRES1, MTREX, MYDGF, MYH10,
MYH14, MYH9, MYL12A, MYL6, MYO18A, MYO1A, MYO1B, MYO1C, MYO3B, MYO6, NAA38, NACA, NAMPT, NANS, NASP, NAT10, NDRG1, NDUFA10, NDUFA13, NDUFA5, NDUFA9, NDUFAF3, NDUFS1, NDUFS2, NDUFS3,
NDUFS8, NDUFV1, NELFB, NELFE, NEXN, NGRN, NHERF1, NIF3L1, NIPSNAP1, NME1, NME2, NME2P1, NME4, NOA1, NOB1, NONO, NOP14, NOP53, NOP9, NPEPPS, NPM1, NRBF2, NRF1, NSDHL, NSF,
NSRP1, NSUN2, NSUN4, NT5DC2, NUCLEOLIN, NUDT21, NUMA1, NUSAP1, NXF1, OAT, OPA1, ORC2, ORC3, OTUB1, OXA1L, OXSR1, P4HB, PA2G4, PABPC1, PABPC4, PABPN1, PARK7, PARP1, PARS2, PAWR,
PBDC1, PCBP1, PCBP2, PCCB, PCK2, PCMT1, PCNA, PDCD6, PDCD6IP, PDHA1, PDIA3, PDIA4, PDIA5, PDK3, PDLIM7, PECR, PEG10, PEG3, PES1, PFKL, PFKP, PFN1, PGAM1, PGAM5, PGK1,
PGM1, PGM2, PHB1, PHB2, PHF3, PHGDH, PKLR, PKM, PKP2, PKP3, PLCB3, PLEC, PLK1, PLOD3, PLS3, PMPCA, PMPCB, PNN, PNO1, PNPLA6, PNPT1, POLD1, POLD2, POLD3, POLDIP2,
POLDIP3, POLR1A, POLR1C, POLR1G, POLR2A, POLR2B, POLR2C, POLR2D, POLR2E, POLR2H, POLR2I, POLR3A, POLR3C, POLR3D, POLR3E, POLRMT, PPARD, PPIA, PPIB, PPIF, PPIG, PPIL4, PPP1CA, PPP1CB, PPP1R10,
PPP1R12A, PPP1R9B, PPP2R2D, PPP3CA, PPP6R3, PRDX1, PRDX2, PRDX3, PRDX4, PRDX5, PRDX6, PRKAA1, PRKAB1, PRKAG1, PRKAR2A, PRKDC, PRMT5, PRORP, PRPF19, PRPF3, PRPF31, PRPF4, PRPF6, PRPF8, PRRC2A,
PRRC2C, PRXL2A, PSMA4, PSMA5, PSMA7, PSMB2, PSMC1, PSMC6, PSMD2, PSMD6, PSMG3, PSPC1, PTBP1, PTBP3, PTCD1, PTCD3, PTPN1, PTPN11, PUF60, PUS1, PUS7, PUS7L, PUSL1, PYCR2, PYGB,
QARS, RAB10, RAB11A, RAB14, RAB1A, RAB2A, RAB2B, RAB7A, RACGAP1, RACK1, RAD50, RAI14, RAN, RANBP2, RANGAP1, RAP2C, RARS1, RARS2, RASAL3, RBBP7, RBFA, RBM10, RBM12, RBM14, RBM15,
RBM19, RBM22, RBM26, RBM27, RBM3, RBM39, RBM42, RBMX, RCC1L, RCC2, RECQL, RFC1, RFC2, RFC3, RFC4, RFC5, RHOC, RNASEH1, RNMT, RPL10, RPL12, RPL17, RPL18, RPL18A, RPL19,
RPL21, RPL22, RPL23, RPL23A, RPL24, RPL26, RPL26L1, RPL27, RPL27A, RPL3, RPL30, RPL31, RPL32, RPL35, RPL35A, RPL36, RPL36A, RPL37, RPL38, RPL4, RPL5, RPL7, RPL7A, RPL8, RPLP0,
RPLP2, RPN1, RPN2, RPP30, RPP38, RPS10, RPS11, RPS12, RPS13, RPS14, RPS15A, RPS16, RPS17, RPS18, RPS19, RPS2, RPS20, RPS21, RPS23, RPS24, RPS25, RPS26, RPS27, RPS28, RPS29,
RPS3, RPS3A, RPS4X, RPS4Y2, RPS5, RPS6, RPS7, RPS8, RPS9, RPSA, RPUSD3, RPUSD4, RRP12, RSL1D1, RTCB, RTN4, RTRAF, RUVBL1, RUVBL2, S100A10, S100A11, S100A2, S100A6, SAFB2, SARS1,
SARS2, SART1, SCAF11, SCIN, SDHA, SEC22B, SEC23A, SEC24D, SEPTIN2, SEPTIN7, SEPTIN9, SERBP1, SERPINH1, SF3A1, SF3A2, SF3A3, SF3B1, SF3B2, SF3B3, SF3B4, SF3B5, SFN, SFPQ, SFXN1, SFXN4,
SGPL1, SHC1, SHMT1, SIN3A, SLC1A3, SLC25A1, SLC25A10, SLC25A11, SLC25A12, SLC25A13, SLC25A18, SLC25A3, SLC25A4, SLC25A5, SLC25A6, SLC2A1, SLC3A2, SLIRP, SMARCA5, SMARCAL1, SMARCC1, SMU1, SND1, SNRNP200, SNRNP70,
SNRPA1, SNRPB2, SNRPD1, SNRPD2, SNRPD3, SNX1, SNX6, SOS1, SOX15, SPATS2L, SPECC1, SPECC1L, SPTAN1, SPTBN1, SQOR, SREK1, SRM, SRP14, SRP9, SRPRB, SRRT, SRSF1, SRSF10, SRSF11, SRSF2,
SRSF3, SRSF4, SRSF5, SRSF6, SRSF7, SSB, SSBP1, SSR3, STAT1, STIP1, STOML2, STRAP, SUB1, SUCLA2, SUPT16H, SUPT4H1, SUPT5H, SUPV3L1, SVIL, SYNCRIP, SYNE1, SYNPO, TACSTD2, TAF15, TAGLN2,
TAOK2, TARDBP, TARS1, TARS2, TBC1D15, TCP1, TDRD5, TEFM, TFAM, TFB1M, TFB2M, TFRC, THNSL1, THRAP3, TIA1, TIAL1, TIMM21, TIMM23, TIMM44, TIMM9, TKT, TMED10, TMEM109, TMEM214, TMLHE,
TMOD3, TMPO, TMX1, TMX3, TNFRSF10D, TNKS, TNPO2, TOP1, TOX4, TP53, TPI1, TPM1, TPM2, TPM3, TPM4, TRA2B, TRAP1, TRIM25, TRIM28, TRIM29, TRMT10C, TRMT112, TRMT2A, TRMT6, TRMT61A,
TRUB2, TSLIG2, TSLIG3A, TSLIG3B, TTC28, TUBA1A, TUBA1B, TUBA1C, TUBA3C, TUBA4A, TUBB, TUBB1, TUBB2A, TUBB3, TUBB4B, TUFM, TWNK, TXN, TXNDC5, U2AF1, U2AF2, U2SURP, UACA, UBA5, UBAP2L,
UBB, UBC, UBE2L3, UBXN1, UFC1, UFM1, UGDH, UGGT2, UHRF1, UIMC1, UQCRC1, UQCRC2, UQCRFS1, USP10, USP39, VAPA, VARS2, VAV2, VAV3, VCL, VCP, VDAC1, VDAC2, VDAC3, VIM,
VPS35, VPS45, VPS4A, VPS4B, WARS1, WDR1, WDTC1, XAB2, XPO5, XRCC1, XRCC5, XRCC6, XRN2, YARS2, YBX1, YBX3, YME1L1, YTHDF1, YTHDF2, YTHDF3, YWHAB, YWHAE, YWHAG, YWHAZ, ZC2HC1A,
ZC3H15, ZC3HAV1, ZCCHC8, ZFTRAF1, ZNF787, ZNFX1
